Organism: Homo sapiens
Source: Harmonizome
Sets of proteins targeted by drugs by manual literature curation

## (1S,5S,7R)-N~7~-(BIPHENYL-4-YLMETHYL)-N~3~-HYDROXY-6,8-DIOXA-3-AZABICYCLO[3.2.1]OCTANE-3,7-DICARBOXAMIDE
Genes: MMP12

## PRLX 93936
Genes: VDAC2, VDAC3

## 1-[[(1E)-2-(4-CHLOROPHENYL)ETHENYL]SULFONYL]-4-[[1-(4-PYRIDINYL)-4-PIPERIDINYL]METHYL]PIPERAZINE
A pyridylpiperidine that has formula C23H29ClN4O2S. (Chemical Entities of Biological Interest Ontology, CHEBI_47752)
Genes: F10

## (3R,5S,7R,12S,13R)-13-FORMYL-12,14-DIHYDROXY-3,5,7-TRIMETHYLTETRADECANOIC ACID
Genes: HMGCS1

## 1-BENZYL-4-[(5,6-DIMETHOXY-1-INDANON-2-YL)METHYL]PIPERIDINE
Genes: ACHE

## N-ALLYL-5-AMIDINOAMINOOXY-PROPYLOXY-3-CHLORO-N-CYCLOPENTYLBENZAMIDE
Genes: F2

## (R)-N-(1-Methyl-Hexyl)-Formamide
Genes: ADH1C

## 3-phenyl-5-(1H-pyrazol-3-yl)isoxazole
Genes: HPGDS

## 7,8-dihydroxy-4-phenyl-2H-chromen-2-one
Genes: COMT

## 4,5-bis(4-methoxyphenyl)-2-thiophen-2-yl-1H-imidazole
Genes: PDE10A

## 4-({4-[(6-CHLORO-1-BENZOTHIEN-2-YL)SULFONYL]-2-OXOPIPERAZIN-1-YL}METHYL)BENZENECARBOXIMIDAMIDE
Genes: F10

## 1-[4-(hydroxymethyl)phenyl]guanidine
Genes: PRSS8

## Tiaprofenic acid
An aromatic ketone that is thiophene substituted at C-2 by benzoyl and at C-4 by a 1-carboxyethyl group. (Chemical Entities of Biological Interest Ontology, CHEBI_32221)
Genes: PTGS1, PTGS2

## ABT-263
Genes: BAD, BCL2, BCL2L2

## 5-(5-CHLORO-2-THIENYL)-N-{(3S)-1-[(1S)-1-METHYL-2-MORPHOLIN-4-YL-2-OXOETHYL]-2-OXOPYRROLIDIN-3-YL}-1H-1,2,4-TRIAZOLE-3-SULFONAMIDE
A pyrrolidin-2-one that has formula C17H21ClN6O5S2. (Chemical Entities of Biological Interest Ontology, CHEBI_47428)
Genes: F10

## MAP-0004
Genes: HTR1B, HTR1D, HTR2A

## N-Methyl-N-Propargyl-1(R)-Aminoindan
Genes: MAOB

## (3S)-3-cyclopentyl-6-methyl-7-[(4-methylpiperazin-1-yl)sulfonyl]-3,4-dihydro-2H-1,2,4-benzothiadiazine 1,1-dioxide
Genes: GRIA2

## 3-Butylthiolane 1-Oxide
Genes: ADH1C

## 5,6-Dihydro-Benzo[H]Cinnolin-3-Ylamine
Genes: DAPK1

## S-Ethyl-N-[4-(Trifluoromethyl)Phenyl]Isothiourea
Genes: NOS1

## 5-QUINOXALIN-6-YLMETHYLENE-THIAZOLIDINE-2,4-DIONE
Genes: PIK3CG

## K-252a
A organic heterooctacyclic compound that is a potent inhibitor of protein kinase C and is isolated from Nocardiopsis sp K-252a (Chemical Entities of Biological Interest Ontology, CHEBI_43616)
Genes: MAP2K1, MET

## (3-ENDO)-8-METHYL-8-AZABICYCLO[3.2.1]OCT-3-YL 1H-PYRROLO[2,3-B]PYRIDINE-3-CARBOXYLATE
Genes: CHEK1

## (3S)-3-hydroxy-1-methyl-2,3-dihydro-1H-indole-5,6-dione
Genes: NQO2

## Udp-Glucuronic Acid
Genes: B3GAT3

## 17-HYDROXY-18A-HOMO-19-NOR-17ALPHA-PREGNA-4,9,11-TRIEN-3-ONE
Genes: AR

## 1-{5-[2-(thieno[3,2-d]pyrimidin-4-ylamino)ethyl]-1,3-thiazol-2-yl}-3-[3-(trifluoromethyl)phenyl]urea
Genes: AURKA

## (S)-N-(3-Indol-1-Yl-2-Methyl-Propyl)-4-Sulfamoyl-Benzamide
Genes: CA2

## 2-Methyl-3-(2-Aminothiazolo)Propanal
Genes: REN


Collection: DrugBank Drug Targets
